Ferdinandcohnia aciditolerans: curated Gene Ontology annotations
Source: UniProt-GOA
Evidence codes: ISS sequence or structural similarity

cytoplasm (cellular component, GO:0005737)
- P26830 (Alkyl hydroperoxide reductase C): located in, ISS

NADH-dependent peroxiredoxin activity (molecular function, GO:0102039)
- P26830: enables, ISS
